Pathway: Signal transduction by L1
Species: Rattus norvegicus
Database: Reactome, Enrichment Map gene sets
Identifier: 10184181
Note: members projected from human orthologs

Genes (21):
Itgb1 Csnk2a2 Map2k2 Itgb3 Itga2b Itga9 Rac1 Csnk2b Mapk3 Nrp1 L1cam Fgfr1 Pak1 Map2k1 Ncam1 Csnk2a1 Itga5 Mapk1 Egfr Itgav Vav2
